# mycosis fungoides

Organism: Homo sapiens
Source: Rat Genome Database disease ontology annotations
Evidence codes: EXP inferred from experiment; IAGP association of genotype and phenotype; IEP expression pattern

A chronic, malignant T-cell lymphoma of the skin. In the late stages, the LYMPH NODES and viscera are affected.

Genes annotated directly (5):
- CLU (clusterin): disease progression, IEP PMID:23702390
- HIF1A (hypoxia inducible factor 1 subunit alpha): IEP PMID:24127318
- HLA-DQB1 (major histocompatibility complex, class II, DQ beta 1): susceptibility, IAGP PMID:15761416
- SOD2 (superoxide dismutase 2): IEP PMID:20833513
- TNFRSF1B (TNF receptor superfamily member 1B): EXP from CTD PMID:26258847

Identifier: DOID:8691
Synonyms: MF; mycosis fungoides lymphoma
Parent terms: is a primary cutaneous T-cell non-Hodgkin lymphoma
